# Pericytes, Retina

Organism: Danio rerio
Source: singleCellBase
Tissue: Retina

Markers, PMID 33004674 (3):
- acta2 (actin alpha 2, smooth muscle)
- pdgfrb (platelet-derived growth factor receptor, beta polypeptide)
- kcnj8 (potassium inwardly rectifying channel subfamily J member 8)

Papers: Gene regulatory networks controlling vertebrate retinal regeneration
